# smoothened binding

Organism: Sus scrofa
Source: Gene Ontology annotations
Aspect: molecular function
Evidence codes: IBA biological aspect of ancestor; IEA electronic annotation

Binding to a smoothened (smo) protein, which interacts with patched to transmit hedgehog signals.

Genes annotated directly (3):
- PTCH2 (patched 2): enables, IBA; IEA
- TMED2 (transmembrane p24 trafficking protein 2): enables, IEA
- BBS1 (Bardet-Biedl syndrome 1): enables, IBA; IEA

Identifier: GO:0005119
Synonyms: smo binding
Parent terms: is a G protein-coupled receptor binding
